# B cell activation

Organism: Danio rerio
Source: Gene Ontology annotations
Aspect: biological process
Evidence codes: ISS sequence or structural similarity

The change in morphology and behavior of a mature or immature B cell resulting from exposure to a mitogen, cytokine, chemokine, cellular ligand, or an antigen for which it is specific.

Genes annotated directly (1):
- prkcbb (protein kinase C, beta b): involved in, ISS

Further genes annotated to more specific terms (19):
- batf (basic leucine zipper ATF-like transcription factor)
- cd79a (CD79a molecule, immunoglobulin-associated alpha)
- cd79b (CD79b molecule, immunoglobulin-associated beta)
- dnmt1 (DNA methyltransferase 1)
- gpr183a (G protein-coupled receptor 183a)
- gpr183b (G protein-coupled receptor 183b)
- ifnphi3 (interferon phi 3)
- ikzf1 (IKAROS family zinc finger 1 (Ikaros))
- kita (KIT proto-oncogene, receptor tyrosine kinase a)
- kitb (KIT proto-oncogene, receptor tyrosine kinase b)
- prkdc (protein kinase, DNA-activated, catalytic subunit)
- rabl3 (RAB, member of RAS oncogene family-like 3)
- rag1 (recombination activating 1)
- rag2 (recombination activating gene 2)
- rnf168 (ring finger protein 168)
- rnf8 (ring finger protein 8, E3 ubiquitin protein ligase)
- runx1 (RUNX family transcription factor 1)
- sanbr (SANT and BTB domain regulator of CSR)
- slc39a7 (solute carrier family 39 member 7)

Identifier: GO:0042113
Synonyms: B lymphocyte activation; B-cell activation; B-lymphocyte activation
Parent terms: is a lymphocyte activation
Child terms with annotated genes: B cell activation involved in immune response (7); B cell differentiation (12)
